Organism: Danio rerio
Source: Alliance of Genome Resources curated wild-type expression
Aspect: zebrafish anatomy

Genes expressed here (9):
- edn1 (endothelin 1): (Pharyngula:Prim-25, RNA in situ) PMID:21389051
- efnb2a (ephrin B2a): (Pharyngula:Prim-25, RNA in situ) PMID:25969392
- cdh5 (cadherin 5): (Pharyngula:Prim-25, RNA in situ) PMID:38727966
- dll4 (delta like canonical Notch ligand 4): (Pharyngula:Prim-25, RNA in situ) PMID:25969392
- acvrl1 (activin A receptor like type 1): (Hatching:Long-pec, RNA in situ) PMID:38727966; (Pharyngula:Prim-5, RNA in situ) PMID:38727966; 7 more
- hey2 (hes related family bHLH transcription factor with YRPW motif 2): (Pharyngula:Prim-25, RNA in situ) PMID:25969392
- tie1 (tyrosine kinase with immunoglobulin-like and EGF-like domains 1): (Pharyngula:Prim-25, RNA in situ) PMID:12050147; (Pharyngula:Prim-5, RNA in situ) PMID:29724820
- cxcr4a (C-X-C motif chemokine receptor 4a): (Pharyngula:Prim-25, RNA in situ) PMID:38727966
- sox7 (SRY-box transcription factor 7): (Hatching:Long-pec, RNA in situ) PMID:38727966; (Pharyngula:Prim-25, RNA in situ) PMID:38727966

Further genes annotated to more specific terms (2):
erg, mcamb

Structure: internal carotid artery
Artery that originates as rostral extensions of the dorsal aorta and travels through the hypophyseal fossa into the cranium.  The internal carotid artery splits near the hypothalamus and optic nerve to form  caudal and cranial divisions.
Identifier: ZFA:0005081
Synonyms: cranial carotid artery; ICA
Parent terms: is a anatomical entity; is a artery; part of carotid artery
Child terms with annotated genes: caudal division of the internal carotid artery (10); cranial division of the internal carotid artery (3)
